Organism: Danio rerio
Source: ZFIN single-gene phenotypes, by affected structure or process
Aspect: zebrafish anatomy

Genes whose perturbation gives this phenotype (2):
- msk: (morphology) msk<a4> (AB) ZDB-PUB-970812-14; (displaced) msk<a4> (AB) ZDB-PUB-970812-14
- wrap73 (WD repeat containing, antisense to TP73): (cell decreased amount) WT + MO1-wrap73 ZDB-PUB-210312-6

Phenotype: lens placode
Ectodermal primordium of the lens of the eye.
Identifier: ZFA:0000122
Synonyms: lens placodes
Parent terms: is a anatomical entity; is a portion of tissue; part of ectoderm; part of immature eye
